HIV-1 susceptibility
Homo sapiens, Harmonizome dataset GWAS Catalog SNP-Phenotype Associations

Link: https://www.ebi.ac.uk/gwas/search?query=HIV-1 susceptibility
Set type: phenotype
Association: gene-phenotype associations by manual GWAS curation
Measurement: genetic association by data aggregation from genome-wide association and other genetic association studies

Genes (11):
- BICRA (BRD4 interacting chromatin remodeling complex associated protein)
- CYP7B1 (cytochrome P450 family 7 subfamily B member 1)
- ADAM18 (ADAM metallopeptidase domain 18)
- NEDD9 (neural precursor cell expressed, developmentally down-regulated 9)
- NAV2 (neuron navigator 2)
- FAM174B (family with sequence similarity 174 member B)
- FLJ45743
- ZDHHC19 (zDHHC palmitoyltransferase 19)
- LOC101929011
- PC (pyruvate carboxylase)
- PRKG2 (protein kinase cGMP-dependent 2)
